Transcription factor: PCGF6 (polycomb group ring finger 6)
Species: Homo sapiens
Database: ChEA3 tissue library, upper GI
Content: genes co-expressed with the factor in samples of this tissue

Co-expressed genes (300):
UBE2SP2, UBE2CP1, AC004754.3, RPS2P39, DIRC1, PPP1R8P1, IL12A, RP11-161H23.10, GSS, OR6K1P, RP11-234B24.5, PHB1P18, RP11-390F4.2, SUMO1P4, RPL7AP71, RP11-629B11.4, RP11-391L3.5, RP5-824H1.1, CTC-559E9.2, CXXC1P1, POP7, MCRIP2P1, ZKSCAN4, MKRN5P, HARS2,
TMEM177, RPL29P3, FRS3, SLC23A3, RPL7P12, CCK, OR1J1, ZNF680, RPL36AP13, CHEK2, HCN3, FAM169A, RP11-462L8.2, PABPC1P4, PRRX2, VWCE, MRPL52, ADAMTS13, RAB6C-AS1, RP11-1012A1.4, ULBP1, CTB-50E14.5, RPS4XP13, RP11-289K10.1, DRP2,
RPL5P22, MEMO1P1, FGF20, RP11-170M17.2, RPSAP13, SKIDA1, TBC1D30, NONOP2, MEP1B, ST13P6, RP11-1212A22.7, AKR1B1P7, NYAP2, RPL21P47, WWOX, RP11-351O1.3, CDH9, NAA10, RP11-476B13.2, ZFPL1, PIRT, POPDC2, RPL12P27, TUBB8P6, ATP23,
DAP3P1, TH, OR2T32P, CHCHD4, GIMAP4, RP11-115M14.1, OR2T33, SYT10, THSD1, RP11-12N13.1, NIPA1, AP3M1, TMEM132D, RP11-530A18.1, RPS4XP19, IGHVII-23-1, TBX19, RP11-83A24.1, ZNF805, GBX2, SUCLG2P2, CSNK1A1L, TCL1B, PCDHA14, MTND4P13,
KCTD4, CCDC197, RPL27AP5, ZNF532, PROSER1, RP11-64K12.1, EPHA10, CTC-232P5.4, RPSAP52, SLC46A1, NSUN5, RPL4P6, RP11-307E17.11, AMPH, SYS1, PLEKHG2, SUPT20HL2, ITGB3BP, STX8, RPS27P25, YARS2, PLAGL2, RPS2P6, FZD3, GDPD5,
ARPC5L, CCDC32, DNAJC24, LHFPL4, ZNF668, AC011380.8, SPIN2A, ZNF793, RALBP1, NDUFS6, DOLPP1, RP11-334L9.1, H4C11, CADM2, PABIR2, CRAT, RP11-846F4.6, PPIL4, CSPG5, FAM197Y3, RPS7P8, HNRNPA1P40, RP11-308D16.2, RPS11P6, ATP5MC2P1,
FAM89A, FBRSL1, OXNAD1, RPL37P2, DNA2, AGFG2, GSPT2, AC018755.16, RNF167, FAM197Y7, RPS2P45, SNHG28, MARCHF1, CROCCP2, EEF1A1P1, RP11-345J4.5, RNF145, LYAR, C11orf87, RP11-361M10.3, RP11-389O22.4, MDH2, RPS14P8, ZNF20, RP11-2J18.1,
AC005300.5, UTP20, PUM3, ZNF543, FREM3, PDIA2, ZRSR2, ADRM1, TNFSF4, RGS20, RPS4XP10, MAP4K2, RPL15P21, TNRC6A, CMKLR1, DNAJC11, RPS3AP29, TRIM46, CAMK1G, ASPDH, TIGD5, ZNF749, NDUFS1, AAGAB, LY6H,
FDX2, MEGF10, LEFTY2, BRI3BPP1, NXNL1, CRIPTO3, TERF1P5, STIM2, RERE, TMEM14C, TCERG1L, SLC33A1, RP11-667M19.9, MCM4, ZHX1-C8orf76, MGAT5B, AKT1S1, DAGLB, WASH4P, PTDSS1, MED24, NYNRIN, RPL7P58, PIGZ, RP11-631M21.7,
MSL3B, GP6, KRCC1, SYNGR3, C8orf82, HOXA4, BRAP, CHERP, AC069257.6, KRT8P33, RP11-934B9.3, CHRNB1, KCNK10, RP3-514P16.1, HMGB1P45, RPS20P21, RP11-553N16.1, RP11-480N24.4, SHB, RP11-390M11.1, RPL18P13, TRIM26BP, NCOA5, CDH24, MTDH,
FCAR, MYCBPAP, ADAMTS7, RP11-124G5.1, CXCR5, GRIK2, RP11-25H11.1, ABI3, DERL2, NDUFAF8, TEX56P, ABCC8, NPPA, DTD1, PHYHD1, UNC45A, ATP6V1E2, AC097713.5, DNMT1, METTL3, UFD1, RP11-1415C14.3, RETREG1, OIP5, RP1-138B7.4,
IFITM9P, SDHAF2, COG1, NTHL1, TBX6, FHIP2A, RPSAP27, IQCJ, MAP2K2, PNMA6A, HMGB1P28, PIGA, MAML3, ZNF22, KCNH1, CLEC4GP1, CNOT11, CTC-512J14.1, ST8SIA5, CTD-2179L22.1, SYNGR1, PLPP6, DMC1, AMY2B, CA4
